Sec61 translocon complex
Xenopus tropicalis, Gene Ontology annotations

A translocon complex that contains a core heterotrimer of conserved alpha, beta and gamma subunits, and may contain additional proteins (translocon-associated proteins or TRAPs); in budding yeast the core proteins are Sec61p, Sbh1p, and Sss1p. The Sec61 translocon complex functions in cotranslational and posttranslational translocation events.

Identifier: GO:0005784
Parent terms: is a translocon complex
Aspect: cellular component
Evidence codes: IBA biological aspect of ancestor; IEA electronic annotation

Genes annotated directly (3):
- arl6ip1 (ARL6 interacting reticulophagy regulator 1): part of, IBA
- sec61a1 (Sec61 translocon alpha 1 subunit): part of, IBA
- sec61b (SEC61 translocon beta subunit): part of, IEA; IBA
